Organism: Homo sapiens
Source: Enrichr library Rare Diseases GeneRIF ARCHS4 Predictions
Set type: genes associated with a disease
Resource: https://www.ncbi.nlm.nih.gov/gene/about-generif

Genes (200):
NECTIN4, CRYBG2, LCE1F, ZNF750, KLK8, DSG3, PKP1, CALML5, RNF39, BPIFC, ADGRF4, KRT17, KRT14, ITGB4, CDC42BPG, CAPNS2, ALOX12B, KRT15, PLA2G2F, SERPINB13, PPP1R13L, LCE3E, DEFB4A, FOXN1, NCCRP1,
FAT2, ABCA12, LAMA3, GJB4, WFDC5, ANXA8, KRT6A, PERP, LCE2B, JUP, AADACL2, FGFBP1, DUOXA1, SNX33, SERINC2, SERPINB4, CERS3, SLURP1, NECTIN1, ZDHHC5, IVL, DSP, CASP14, GJB5, S100A7A,
ANXA8L1, IL36G, S100A7, LYPD3, SACK1G, GRHL3, KRT16P3, ITGA6, EHF, HR, NDRG1, SPRR2A, CBLC, AHNAK2, CWH43, CARD18, ITGB6, CNOT12, KRT77, PNLIPRP3, ALOXE3, SPRR2E, GPR87, SPRR2B, LCE1E,
SPRR2D, CDH1, PSAPL1, MMP10, PGLYRP3, CRCT1, RARG, EPS8L1, SPINT1, ITPKC, KRT2, PI3, GJB3, TMEM79, TINAGL1, MICALL1, KPRP, SPINK5, SEMA3F, IL36RN, SDR9C7, TRIM29, CLDN1, PLA2G4F, LAMB3,
SERPINB12, IFFO2, CLTB, LCE1A, PTHLH, KRT75, SACK1H, LGALS7B, LCE2D, LCE2C, CDSN, LY6D, EVPL, SFN, SPRR2G, SLC10A6, FLG, CTC-518B2.8, LORICRIN, KLK10, PROM2, LAMC2, CNFN, KLK5, KLF5,
DEFB4B, IRF6, SDC1, CLCA2, KLK7, KLK13, MAP3K6, SCEL, S100A14, KRT5, COL17A1, SULT2B1, SPRR1A, LCE6A, TNS4, DMKN, CDH3, FERMT1, KRT16, LCE1C, LAD1, GJB2, TP63, DSG1, KPLCE,
KRT1, SACK1B, ASPRV1, CALML3, DSC3, KRTDAP, C1orf116, LCE2A, SPRR2F, SBSN, KRT10, LCE3D, IL37, PGLYRP4, CSTA, SERPINA12, TMBIM1, LY6G6C, RP1-20N18.10, ALDH3B2, SH3RF2, LGALS7, KRT6C, MPZL2, PLA2G4E,
DSC1, POF1B, TGM1, TACSTD2, SACK1C, ARHGEF5, A2ML1, RAB25, SERPINB7, SPRR1B, IL20RB, PKP3, KRT6B, LCE1B, GJB6, FLG2, SERPINB5, IGFL3, ALS2CL, KCTD11, DSC2, AQP3, CST6, PPL, CAST

Gene set: Meleda disease
